Gene-disease associations from all sources, text mining included, DisGeNET
Organism: Homo sapiens
Each line gives the genes, then the name.

LMBR1 -> Lower limb peromelia
IRF6, TFAP2A, GRHL3 -> Lower lip pit
MMP8, MMP9 -> Lower respiratory tract infection viral
CXCL10 -> Lower respiratory tract inflammation
GNPTAB -> Lower thoracic interpediculate narrowness
NPR2, SYNGAP1 -> Lower thoracic kyphosis
SLC25A3, UBAC1 -> Lower urinary tract infectious disease
RNU4ATAC, SHOX -> Lowry Wood syndrome
LPA -> Lp(A) Deficiency, Congenital
FGFR1 -> Lumbar hemivertebra
UBE2A -> Lumbar hypertrichosis
TONSL -> Lumbar interpedicular narrowing
COL2A1 -> Lumbar kyphoscoliosis
RPS6KA3 -> Lumbar kyphosis
FGFR3 -> Lumbar kyphosis in infancy
HLA-A -> Lumbar meningomyelocele
AMH, TSPO, GCH1, TNF -> Lumbar radiculopathy
VDR -> Lumbar spine degeneration
ESR1, IL1B, PTH, VDR, PLF -> Lumbar spondylosis
CST2, CST3, CST4, MNX1 -> Lumbodynia
PCSK5, VANGL1 -> Lumbosacral agenesis
ARID1B -> Lumbosacral hirsutism
SC5D, BMPER -> Lumbosacral meningocele
ARTN -> Lumbosacral radiculopathy
SMUG1, CD274 -> Lung Abscess
LGALS4, NKX2-1, TNKS -> Lung Acinar Adenocarcinoma
CLDN10, CLDN1 -> Lung Adenocarcinoma In Situ
CD68, CTSK, MITF, TFE3, TFEB -> Lung Clear Cell Tumor
CD274 -> Lung Lymphoepithelioma-Like Carcinoma
KRT5 -> Lung Non-Keratinizing Squamous Cell Carcinoma
EGFR, CD274 -> Lung adenocarcinoma recurrent
GDF15, IL33 -> Lung disease with systemic sclerosis
COPD, SLC2A1, LAMA1 -> Lung hyperinflation
B2M -> Lupus Flare
FCGR3A, FCGR3B, ITGAM -> Lupus Meningoencephalitis
C1QA, C1R, IRAK1, SPP1, STAT4 -> Lupus anticoagulant -- finding
C1QA, C1R, IRAK1, SPP1, STAT4 -> Lupus anticoagulant measurement
IFNA1, IFNA13 -> Lupus encephalitis
ALB -> Lupus enteritis
TRIM21 -> Lupus erythematosus overlap syndrome
